DisGeNET Gene-Disease Associations
Organism: Homo sapiens
Source: Harmonizome
Gene-disease associations sourced from curated repositories, GWAS catalogues, animal models and the scientific literature

IRF6, MSX1, NECTIN1, TP63 (Congenital Abnormality Of Eustachian Tube)
ALK, EML4 (Mucinous (Colloid) Adenocarcinoma)
AGBL5 (Mixed Astigmatism)
PSCA (Invasive Micropapillary Carcinoma Of Breast)
MET (Chest--Tumors)
ANKRD11 (16Q24.3 Microdeletion Syndrome)
KIT (Gastroduodenal Intussusception)
BNC2 (Fetal Pyelectasis)
CD46, CTSL, IL21, IL22, NR2E1, PTS (Toxoplasmosis, Chronic)
SRY, SULT2A1 (Tetrasomy X)
ACKR1, APOE, ERVW-1, MBL2, RPS23, RRM2 (Recurrent Genital Herpes Simplex)
SCD5 (Traumatic Synovitis)
RPL41 (Subclinical Leaflet Thrombosis)
EPO (Neonatal Respiratory System Disorder)
MBD5, RBM19, TSHR (Lagophthalmos)
CDH23, TSHR (Thyroid Crisis)
TNFRSF8 (Poikilodermatous Mycosis Fungoides)
STOX1 (Preeclampsia Eclampsia)
MMP3, SDHD (Chronic Osteoarthritis)
APC (Malignant Tumor Of Renal Pelvis)
GDF5 (Angel Shaped Phalangoepiphyseal Dysplasia)
PLXNA2 (Retinal Arteriovenous Malformation)
KRT4, PTEN, TP53 (Oral Wart)
KCNE1 (Jervell And Lange-Nielsen Syndrome 2 (Disorder))
NRXN1 (Pitt-Hopkins-Like Syndrome 2)
TGM2 (Idiopathic Peripheral Neuropathy)
CSF1R, ERBB2, IFT88, TP53 (Breast Sclerosing Adenosis)
IFNG, IL6 (Secondary Generalized Epilepsy)
AKT1, CFB, KRAS, YAP1 (Carcinoma Metastatic To The Skin)
DPYD, RBP4, TTR (Transthyretin Cardiac Amyloidosis)
